DNA-directed DNA polymerase activity (GO:0003887)
Caenorhabditis elegans, WormEnrichr library GO Molecular Function 2018

Set type: genes annotated to a Gene Ontology molecular function

Genes (9):
- pola-1 (DNA polymerase)
- pold-1 (DNA polymerase delta catalytic subunit)
- pold-2 (putative DNA polymerase delta small subunit)
- pole-1 (DNA polymerase epsilon catalytic subunit)
- pole-2 (putative DNA polymerase epsilon subunit 2)
- polg-1 (DNA-directed DNA polymerase)
- polh-1 (DNA polymerase eta)
- polk-1 (DNA polymerase kappa)
- polq-1 (DNA polymerase theta)
